Organism: Rattus norvegicus
Source: Rat Genome Database Pathway Ontology annotations
Evidence codes: IMP mutant phenotype

Genes annotated directly (1):
- Ager (advanced glycosylation end product-specific receptor): IMP PMID:22293957

Pathway: receptor for advanced glycation end-products signaling pathway
The receptor for advanced glycation end-products is a multi-ligand receptor whose signaling engages several downstream cascades. In addition to its pro-inflammatory role in innate immunity, it is also involved in tissue homeostasis and repair. It has been associated with a range of pathological states.
Identifier: PW:0001330
Synonyms: RAGE signaling pathway
Parent terms: is a inflammatory response pathway; is a signaling pathway in the innate immune response
